Disease: vertebral hypersegmentation and orofacial anomalies
Species: Homo sapiens
Database: GenCC gene-disease validity submissions
Identifier: MONDO:0030871

Genes (1):
- GDF11 (growth differentiation factor 11): limited (unknown, Labcorp Genetics (formerly Invitae)) PMID:26489027 PMID:31215115; strong (autosomal dominant, G2P) PMID:31215115 PMID:34113007; strong (autosomal dominant, PanelApp Australia) PMID:31215115
